heart block
Mus musculus (genes given as human orthologs), Harmonizome dataset MPO Gene-Phenotype Associations

Impaired conduction of cardiac impulse occurring anywhere along the conduction pathway. (Human Phenotype Ontology, HP_0012722)

Link: http://www.informatics.jax.org/searches/Phat.cgi?id=MP:0010559
Set type: phenotype
Association: gene-phenotype associations from phenotyping studies of knockout mice
Measurement: association by various assays depending on phenotype

Genes (38):
- AKAP10 (A-kinase anchoring protein 10)
- IDUA (alpha-L-iduronidase)
- SLC30A5 (solute carrier family 30 member 5)
- DMD (dystrophin)
- PITX2 (paired like homeodomain 2)
- IGHMBP2 (immunoglobulin mu DNA binding protein 2)
- EYA3 (EYA transcriptional coactivator and phosphatase 3)
- SCN1A (sodium voltage-gated channel alpha subunit 1)
- VCL (vinculin)
- SCN5A (sodium voltage-gated channel alpha subunit 5)
- TBX3 (T-box transcription factor 3)
- CACNA1D (calcium voltage-gated channel subunit alpha1 D)
- ESRRG (estrogen related receptor gamma)
- HADHB (hydroxyacyl-CoA dehydrogenase trifunctional multienzyme complex subunit beta)
- EPHA3 (EPH receptor A3)
- EMD (emerin)
- SP4 (Sp4 transcription factor)
- GJA5 (gap junction protein alpha 5)
- EGFR (epidermal growth factor receptor)
- DMPK (DM1 protein kinase)
- KCNQ1 (potassium voltage-gated channel subfamily Q member 1)
- HOPX (HOP homeobox)
- GJA1 (gap junction protein alpha 1)
- MYLK3 (myosin light chain kinase 3)
- LMNA (lamin A/C)
- TBX5 (T-box transcription factor 5)
- SLC2A8 (solute carrier family 2 member 8)
- KCNA1 (potassium voltage-gated channel subfamily A member 1)
- RXRA (retinoid X receptor alpha)
- HCN4 (hyperpolarization activated cyclic nucleotide gated potassium channel 4)
- VEGFB (vascular endothelial growth factor B)
- VEGFA (vascular endothelial growth factor A)
- GJC1 (gap junction protein gamma 1)
- NKX2-5 (NK2 homeobox 5)
- THRA (thyroid hormone receptor alpha)
- IRX3 (iroquois homeobox 3)
- SYNE1 (spectrin repeat containing nuclear envelope protein 1)
- MIR208A (microRNA 208a)
